# abdominal 4 dorsal adult muscle precursor cell

Organism: Drosophila melanogaster
Source: FlyBase phenotype annotations (phenotypic class, or the anatomical structure affected)

Any abdominal dorsal adult muscle precursor cell (FBbt:00003235) that is part of some abdominal segment 4 (FBbt:00000025).

Genes whose perturbation gives this phenotype (1):
- numb (numb): numb<1> PMID:9428422

Identifier: FBbt:00003239
Synonyms: dorsal adult muscle precursor cluster abdominal 4
Parent terms: is a abdominal dorsal adult muscle precursor cell; part of abdominal segment 4
